Organism: Homo sapiens
Source: Harmonizome dataset HMDB Metabolites of Enzymes
Set type: metabolite
Association: protein-metabolite associations by manual literature curation
Measurement: association by literature curation

Genes (34):
- LIPF (lipase F, gastric type)
- CES1 (carboxylesterase 1)
- DGAT2 (diacylglycerol O-acyltransferase 2)
- PNLIPRP1 (pancreatic lipase related protein 1)
- CPT1B (carnitine palmitoyltransferase 1B)
- LPL (lipoprotein lipase)
- PNPLA4 (patatin like domain 4, phospholipase and triacylglycerol lipase)
- CPT2 (carnitine palmitoyltransferase 2)
- APOA5 (apolipoprotein A5)
- CD36 (CD36 molecule (CD36 blood group))
- P4HB (prolyl 4-hydroxylase subunit beta)
- CPT1A (carnitine palmitoyltransferase 1A)
- LIPG (lipase G, endothelial type)
- MGLL (monoglyceride lipase)
- APOA1 (apolipoprotein A1)
- PLB1 (phospholipase B1)
- APOE (apolipoprotein E)
- MTTP (microsomal triglyceride transfer protein)
- SLC27A1 (solute carrier family 27 member 1)
- APOB (apolipoprotein B)
- MOGAT1 (monoacylglycerol O-acyltransferase 1)
- LIPA (lipase A, lysosomal acid type)
- LIPC (lipase C, hepatic type)
- PNPLA3 (patatin like domain 3, 1-acylglycerol-3-phosphate O-acyltransferase)
- CEL (carboxyl ester lipase)
- LIPE (lipase E, hormone sensitive type)
- MOGAT3 (monoacylglycerol O-acyltransferase 3)
- APOC3 (apolipoprotein C3)
- PNLIPRP2 (pancreatic lipase related protein 2 (gene/pseudogene))
- DGAT1 (diacylglycerol O-acyltransferase 1)
- PNLIP (pancreatic lipase)
- MOGAT2 (monoacylglycerol O-acyltransferase 2)
- CETP (cholesteryl ester transfer protein)
- APOA4 (apolipoprotein A4)

Gene list: TG(20:3n6/18:2(9Z,12Z)/22:5(7Z,10Z,13Z,16Z,19Z))
Link: http://www.hmdb.ca/metabolites/HMDB53842
